# hair disease

Organism: Rattus norvegicus
Source: Alliance of Genome Resources disease annotations
Evidence codes: IEA electronic annotation

An integumentary system disease that is located in hair.

Associated genes (9):
- Hephl1 (hephaestin-like 1): implicated via orthology, IEA based on HEPHL1 (Hsa)
- Krt75 (keratin 75): implicated via orthology, IEA based on KRT75 (Hsa)
- Krt81 (keratin 81): implicated via orthology, IEA based on KRT81 (Hsa)
- Krt86 (keratin 86): implicated via orthology, IEA based on KRT81 (Hsa), KRT86 (Hsa)
- Krt87 (keratin 87): implicated via orthology, IEA based on KRT81 (Hsa), KRT86 (Hsa)
- Padi3 (peptidyl arginine deiminase 3): implicated via orthology, IEA based on PADI3 (Hsa)
- Ripk4 (receptor-interacting serine-threonine kinase 4): implicated via orthology, IEA based on RIPK4 (Hsa)
- Tchh (trichohyalin): implicated via orthology, IEA based on TCHH (Hsa)
- Tgm3 (transglutaminase 3): implicated via orthology, IEA based on TGM3 (Hsa)

Further genes annotated to more specific terms (147):
- Edar (ectodysplasin-A receptor)
- Nans (N-acetylneuraminate synthase)
- Skic2 (SKI2 subunit of superkiller complex)
- Foxe1 (forkhead box E1)
- Arid1a (AT-rich interaction domain 1A)
- Krt25 (keratin 25)
- Trpv3 (transient receptor potential cation channel, subfamily V, member 3)
- Hdac2 (histone deacetylase 2)
- Il2 (interleukin 2)
- Kdm5a (lysine demethylase 5A)
- RT1-A2 (RT1 class Ia, locus A2)
- Eda (ectodysplasin-A)
- Arid2 (AT-rich interaction domain 2)
- Mx1 (MX dynamin like GTPase 1)
- Antxr1 (ANTXR cell adhesion molecule 1)
- Smarce1 (SWI/SNF related BAF chromatin remodeling complex subunit E1)
- C11h3orf52 (similar to human chromosome 3 open reading frame 52)
- Hoxc13 (homeobox C13)
- Wnt10a (Wnt family member 10A)
- Smarcd3 (SWI/SNF related BAF chromatin remodeling complex subunit D3)
- RT1-CE2 (RT1 class I, locus CE2)
- H6pd (hexose-6-phosphate dehydrogenase (glucose 1-dehydrogenase))
- Bcs1l (BCS1 ubiquinol-cytochrome c reductase complex chaperone)
- Phf10 (PHD finger protein 10)
- Kdm4b (lysine demethylase 4B)
- RT1-B (RT1 class II, locus B)
- RT1-A1 (RT1 class Ia, locus A1)
- Ikbkg (inhibitor of nuclear factor kappa B kinase regulatory subunit gamma)
- Bdnf (brain-derived neurotrophic factor)
- Fbxw11 (F-box and WD repeat domain containing 11)
- Il18 (interleukin 18)
- Smarcb1 (SWI/SNF related BAF chromatin remodeling complex subunit B1)
- Traf6 (TNF receptor associated factor 6)
- Trps1 (transcriptional repressor GATA binding 1)
- Slc25a24 (solute carrier family 25 member 24)
- Dnmt1 (DNA methyltransferase 1)
- Rbm28 (RNA binding motif protein 28)
- Dcaf17 (DDB1 and CUL4 associated factor 17)
- Prss8 (serine protease 8)
- Rpl21 (ribosomal protein L21)
- Zpr1 (ZPR1 zinc finger)
- Odc1 (ornithine decarboxylase 1)
- Rps23-ps11 (ribosomal protein S23, pseudogene 11)
- Adam17 (ADAM metallopeptidase domain 17)
- Notch4 (notch receptor 4)
- Cst6 (cystatin E/M)
- Lss (lanosterol synthase)
- Smarcd1 (SWI/SNF related BAF chromatin remodeling complex subunit D1)
- Kdm4c (lysine demethylase 4C)
- Krt71 (keratin 71)
- Dsg4 (desmoglein 4)
- Abca5 (ATP binding cassette subfamily A member 5)
- Lox (lysyl oxidase)
- Kank2 (KN motif and ankyrin repeat domains 2)
- Dsp (desmoplakin)
- Krt85 (keratin 85)
- RT1-CE16 (RT1 class I, locus CE16)
- Rps23 (ribosomal protein S23)
- Skic3 (SKI3 subunit of superkiller complex)
- Il1rn (interleukin 1 receptor antagonist)
- Atp7a (ATPase copper transporting alpha)
- Il4 (interleukin 4)
- RT1-M10-ps4 (RT1 class I, locus M10, pseudogene 4)
- Snrpe (small nuclear ribonucleoprotein polypeptide E)
- Cchcr1 (coiled-coil alpha-helical rod protein 1)
- RT1-S3 (RT1 class Ib, locus S3)
- RT1-Bb (RT1 class II, locus Bb)
- Ednra (endothelin receptor type A)
- Lef1 (lymphoid enhancer binding factor 1)
- Eps8l3 (EPS8 signaling adaptor L3)
- Kdm4a (lysine demethylase 4A)
- Nfkbia (NFKB inhibitor alpha)
- Alx4 (ALX homeobox 4)
- Hdac1l (histone deacetylase 1-like)
- Smarca2 (SWI/SNF related BAF chromatin remodeling complex subunit ATPase 2)
- Poc1a (POC1 centriolar protein A)
- H2-m10.6l (histocompatibility 2, M region locus 10.6 like)
- Vdr (vitamin D receptor)
- Smarcd2 (SWI/SNF related BAF chromatin remodeling complex subunit D2)
- RT1-Ba (RT1 class II, locus Ba)
- Hr (HR, lysine demethylase and nuclear receptor corepressor)
- Mbtps2 (membrane-bound transcription factor peptidase, site 2)
- Htra1 (HtrA serine peptidase 1)
- Cldn1 (claudin 1)
- Atp7b (ATPase copper transporting beta)
- Snrpel1 (small nuclear ribonucleoprotein polypeptide E like 1)
- Dpf2 (double PHD fingers 2)
- RT1-M2 (RT1 class Ib, locus M2)
- Krt83 (keratin 83)
- Apcdd1 (APC down-regulated 1)
- Smarcc1 (SWI/SNF related BAF chromatin remodeling complex subunit C1)
- Foxn1 (forkhead box N1)
- Sox4 (SRY-box transcription factor 4)
- Dph1 (diphthamide biosynthesis 1)
- RT1-CE14 (RT1 class I, locus CE14)
- Arid1b (AT-rich interaction domain 1B)
- Ercc2 (ERCC excision repair 2, TFIIH core complex helicase subunit)
- Fgf5 (fibroblast growth factor 5)
- Sox11 (SRY-box transcription factor 11)
- Ehmt2 (euchromatic histone lysine methyltransferase 2)
- Snrpepl2 (small nuclear ribonucleoprotein polypeptide E like 2)
- Kdm1a (lysine demethylase 1A)
- Hdac1 (histone deacetylase 1)
- Pnpla6 (patatin like domain 6, lysophospholipase)
- Hsd11b1 (hydroxysteroid 11-beta dehydrogenase 1)
- Ltv1 (LTV1 ribosome biogenesis factor)
- Dph2 (diphthamide biosynthesis 2)
- Hdac7 (histone deacetylase 7)
- Ctla4 (cytotoxic T-lymphocyte-associated protein 4)
- Kcnj8 (potassium inwardly-rectifying channel, subfamily J, member 8)
- Edaradd (EDAR associated via death domain)
- Gja1 (gap junction protein, alpha 1)
- Mx2 (MX dynamin like GTPase 2)
- Tpmt (thiopurine S-methyltransferase)
- Shoc2 (SHOC2 leucine-rich repeat scaffold protein)
- Dlx3 (distal-less homeobox 3)
- Twist2 (twist family bHLH transcription factor 2)
- Ar (androgen receptor)
- Ppp1cb (protein phosphatase 1 catalytic subunit beta)
- RT1-CE1 (RT1 class I, locus1)
- Hrurf (HR upstream open reading frame)
- Ahsg (alpha-2-HS-glycoprotein)
- RT1-CE11 (RT1 class I, locus CE11)
- Smarca4 (SWI/SNF related BAF chromatin remodeling complex subunit ATPase 4)
- Rps23l1 (ribosomal protein S23 like 1)
- St14 (ST14 transmembrane serine protease matriptase)
- Ovca2 (OVCA2 serine hydrolase domain containing)
- Lpar6 (lysophosphatidic acid receptor 6)
- Jup (junction plakoglobin)
- Liph (lipase H)
- Dph5 (diphthamide biosynthesis 5)
- Igf1 (insulin-like growth factor 1)
- Smarcc2 (SWI/SNF related BAF chromatin remodeling complex subunit C2)
- Ptpn22 (protein tyrosine phosphatase, non-receptor type 22)
- Kdf1 (keratinocyte differentiation factor 1)
- Abcc9 (ATP binding cassette subfamily C member 9)
- Bicra (BRD4 interacting chromatin remodeling complex associated protein)
- Dsc3 (desmocollin 3)
- Srebf1 (sterol regulatory element binding transcription factor 1)
- Cdh3 (cadherin 3)
- Sox18 (SRY-box transcription factor 18)
- Esr2 (estrogen receptor 2)
- Btrc (beta-transducin repeat containing E3 ubiquitin protein ligase)
- Pnpla7 (patatin like domain 7, lysophospholipase)
- Cdsn (corneodesmosin)
- Far2 (fatty acyl CoA reductase 2)
- Krt14 (keratin 14)

Identifier: DOID:421
Synonyms: hair diseases
Parent terms: is a integumentary system disease; is a skin disease
Child terms with annotated genes: monilethrix (4); Bamforth-Lazarus syndrome (1); Bjornstad syndrome (1); brachycephaly, trichomegaly, and developmental delay (3); inflammatory poikiloderma with hair abnormalities and acral keratoses (1); trichorhinophalangeal syndrome type III (1); Naxos disease (2); trichohepatoenteric syndrome (2); trichodontoosseous syndrome (1); familial isolated trichomegaly (1); familial woolly hair syndrome (3); pure hair and nail ectodermal dysplasia (2); photosensitive trichothiodystrophy 1 (1); trichorhinophalangeal syndrome type I (1); Menkes disease (5); hypertrichosis (23); hypotrichosis (99); Hirsutism (4)
